Organism: Rattus norvegicus
Source: Gene Ontology annotations
Aspect: molecular function
Evidence codes: IBA biological aspect of ancestor; IDA direct assay; IEA electronic annotation; IMP mutant phenotype; ISO sequence orthology

Genes annotated directly (6):
- Dcc: enables, IMP PMID:8861902
- Unc5a: enables, IDA PMID:9126742; IEA; IBA
- Unc5b: enables, IDA PMID:9126742; IEA; IBA
- Unc5c: enables, IEA; IBA; ISO
- Unc5cl (unc-5 family C-terminal like): enables, IEA; IBA
- Unc5d: enables, IEA; IBA

GO term: netrin receptor activity
Combining with a netrin signal and transmitting the signal from one side of the membrane to the other to initiate a change in cell activity.
Identifier: GO:0005042
Parent terms: is a transmembrane signaling receptor activity
Child terms with annotated genes: netrin receptor activity involved in chemorepulsion (1)
